GO term: positive regulation of neuron maturation
Species: Canis lupus familiaris
Database: Gene Ontology annotations
Description: Any process that activates or increases the frequency, rate or extent of neuron maturation.
Identifier: GO:0014042
Synonyms: up regulation of neuron maturation; up-regulation of neuron maturation; upregulation of neuron maturation
Parent terms: is a regulation of neuron maturation; is a positive regulation of cell maturation
Regulates: positively regulates neuron maturation
Aspect: biological process
Evidence codes: IEA electronic annotation

Genes annotated directly (1):
- MAP3K13 (mitogen-activated protein kinase kinase kinase 13): involved in, IEA
